GLIS3 (GLIS family zinc finger 3) (part 3 of 3)
Homo sapiens, GTRD 20.06

Method: at least one ChIP-seq meta-cluster of the factor in the promoter, -1000 to +100 bp from the transcription start site

Bound genes, continued:
NCAN, BMP2K-DT, ZNF763, ADPRS, SNHG18, ATP5PF, SVBP, CYBC1, TEX29, ENSG00000268790, ENSG00000274269, ENSG00000227755, AC002401.3, PNISR, TBC1D13, ENSG00000256632, MXRA8, TEX26, COMMD5P1, LCORL, STEAP3, EPS8L2, ARHGEF11
